# PMC10178966__F3

Organism: Homo sapiens
Source: Harmonizome dataset PFOCR Pathway Figure Associations 2024
Set type: pathway
Association: protein-pathway associations extracted from figures in published literature
Measurement: association by literature curation

Potential biotargets associated with the CI−AKI (Pathway Figure Optical Character Recognition, )

Genes (10):
HDAC9 SIRT3 TET2 NLRP3 DPEP1 PDCD4 BAX TXNIP TLR4 IL33

Study: PMC10178966
Link: https://pfocr.wikipathways.org/figures/PMC10178966__F3.html
